regulation of receptor recycling
Rattus norvegicus, Gene Ontology annotations

Any process that modulates the frequency, rate, or extent of receptor recycling.

Identifier: GO:0001919
Parent terms: is a regulation of signaling; is a regulation of macromolecule metabolic process
Regulates: regulates receptor recycling
Child terms with annotated genes: negative regulation of receptor recycling (5); positive regulation of receptor recycling (17)
Aspect: biological process
Evidence codes: IBA biological aspect of ancestor; IEA electronic annotation; IMP mutant phenotype; ISO sequence orthology; ISS sequence or structural similarity

Genes annotated directly (9):
- Ache (acetylcholinesterase): acts upstream of or within, ISO
- Chmp5 (charged multivesicular body protein 5): acts upstream of or within, ISO
- Gria1 (glutamate ionotropic receptor AMPA type subunit 1): involved in, IMP PMID:11348590; IEA
- Gria2 (glutamate ionotropic receptor AMPA type subunit 2): involved in, IMP PMID:11348590; IEA
- Gria3 (glutamate ionotropic receptor AMPA type subunit 3): involved in, IMP PMID:11348590; IEA
- Kif16b (kinesin family member 16B): involved in, ISO
- Lamtor1 (late endosomal/lysosomal adaptor, MAPK and MTOR activator 1): involved in, IEA; ISS; IBA; ISO
- Lamtor1l1 (late endosomal/lysosomal adaptor, MAPK and MTOR activator 1 like 1): involved in, IEA; ISS; IBA; ISO
- Tbc1d16 (TBC1 domain family, member 16): involved in, ISS; IEA; ISO

Further genes annotated to more specific terms (22):
Dab2, Optn, Eps15, Popdc1, Trat1, Psen1, Anxa2, Agtr1a, Pcsk9, Psen2, Ramp3, Rab29, Arap1, Nsf, Ap1ar, Ldlr, Snca, Vamp3, Nsg1, Inpp5f, Scrib, Ece1
